Compounds and their targets, Probes & Drugs
Organism: Homo sapiens

PD011684: PAX8 (cellular pActivity 5.21)
ML092 Analog: PAX8 (cellular pActivity 5.3)
PD226515: PAX8 (cellular pActivity 5.34); CAWG_05553 (cellular pActivity 6.03)
BRD-K33514849: PAX8 (cellular pActivity 5.43)
AS 8351: PAX8 (cellular pActivity 5.93)
THIOGUANOSINE: PAX8 (cellular pActivity 5.94)
ICX5609244: PAX8 (cellular pActivity 5.96)
N-ACETYLCOLCHINOL: PAX8 (cellular pActivity 6.43)
PD011468: PAX8 (cellular pActivity 6.49)
PD011552: PAX8 (cellular pActivity 6.56)
BRD1240: PAX8 (cellular pActivity 6.58)
PD243505: PB2 (biochemical pActivity 5.44)
OTS514 hydrochloride: PBK (biochemical pActivity 8.05)
GSK2137462A: PBK (inhibitor; biochemical pActivity 5.87); PIK3CD (inhibitor; biochemical pActivity 6.87)
OTS964: PBK (inhibitor; biochemical pActivity 7.55); NEK1 (biochemical pActivity 7.5)
PD194587: PBP1B (inhibitor; covalent)
PD194594: PBP1B (inhibitor; covalent)
PD195349: PBP1B (inhibitor; covalent)
CEFMINOX: PBP3 (inhibitor); MRCA (inhibitor); MRCB (inhibitor)
pivmecillinam: PBPA (inhibitor)
Degraded Cephaloridine: PBPA (inhibitor); BLAZ (inhibitor)
CEFTOBIPROLE MEDOCARIL FREE ACID: PBPA (inhibitor; drug target)
PD132932: PBPB (inhibitor; covalent)
PD194289: PBPB (inhibitor; covalent)
PD195365: PBPB (inhibitor; covalent)
PD194305: PBPX (inhibitor; covalent)
Acridone-4-carboxylic acid: PBRM1 (biochemical pActivity 4.1)
PBRM1-BD2-IN-2: PBRM1 (biochemical pActivity 5.03); SMARCA2 (biochemical pActivity 4.74); SMARCA4 (biochemical pActivity 4.16)
PBRM1-BD2-IN-8: PBRM1 (biochemical pActivity 5.36)
PBRM1-BD2-IN-5: PBRM1 (biochemical pActivity 5.82)
PBRM1-BD2-IN-3: PBRM1 (biochemical pActivity 5.96)
PBRM1-BD2-IN-7: PBRM1 (biochemical pActivity 6.54)
SGC-SMARCA-BRDVIII: PBRM1 (inhibitor; biochemical pActivity 7.89); SMARCA2 (inhibitor; biochemical pActivity 7.46); SMARCA4 (inhibitor; biochemical pActivity 7.44)
Anemoside A3-methyl 6-aminohexanoate: PC (biochemical pActivity 6.12)
Anemoside B4: PC (biochemical pActivity 7.16)
Dendrophenol: PC (inhibitor; biochemical pActivity 7.47)
SKF-34288 hydrochloride: PCK1 (biochemical pActivity 4.35)
Sulfopyruvate: PCK1 (biochemical pActivity 4.43)
cPEPCK inhibitor: PCK1 (biochemical pActivity 5.68; cellular pActivity 5.07)
PD127894: PCK1 (biochemical pActivity 6.16; cellular pActivity 5.33)
